Organism: Homo sapiens
Source: ChEA3 tissue library, fibroblast
Content: genes co-expressed with the factor in samples of this tissue

Co-expressed genes (300):
DLX1, FOXK1, DLX2, HERC1, DCLK1, DUSP26, SLC23A2, CRY2, TTBK1, BRINP1, KIF5C, MAP3K10, CHST11, SPTBN1, CACNA1I, NCAM2, LRP1B, RIMBP2, CYFIP2, ATRNL1, ADGRB3, SCAMP5, NCAM1, ADGRB2, THSD7A,
APBB1, KRTAP5-2, TRIL, BIRC6, NBL1, KIAA0513, SBF2, SNAP91, CNTN1, NRSN1, BRINP2, PIK3R1, CLCN4, OLFM3, EGF, SBF1, DUSP8, ITPR1, RARB, MTCL3, SNAP25, SLC4A10, BRSK1, KBTBD11, NRXN2,
ROBO1, CPNE4, ZNF609, PCSK1N, GRIA2, MYT1L, R3HDM2P1, TMOD2, SPTAN1, NCOA1, COL25A1, NBEA, KIDINS220, SYNE1, MYH15, ANK2, KIF1B, PITPNM1, GPRIN3, SLC22A17, CLASP2, GPC5, SLC8A3, PODXL2, BRINP3,
GRM5, DTX3, FAT3, UBR5, FOXO6, ATP2B3, GTPBP1, CSRNP3, SCRT1, ASTN1, INSYN1, SCARA5, HR, HECTD4, THRA, VPS13D, BLTP1, TCF20, PNOC, HLF, AMBRA1, ITM2A, ABCD2, TMEM100, TRIM9,
HS6ST3, EXOC4, CAMK4, AEN, NCDN, DOCK3, WDFY3, UBC, RRAGD, IRF2BP1, SIAH3, MTOR, GOLGA2P7, PSD, RUFY3, KIF1A, SMCR8, DLG2, PRSS12, XPR1, LMO1, FAM171A2, CEP85L, IGF1, KALRN,
AC012078.2, LMTK2, FKBP8, DDX24, CPE, SRGAP3, PPM1L, PLCG2, ATP9A, SECISBP2L, IGFBP2, ARHGEF12, STMN4, MGA, LNPEP, DYNC1H1, SUSD4, ADGRL1, RALGAPA1, PLEKHH3, BCL2L1, UTRN, MATR3, GPR149, FBXO21,
APC, ASCL5, CLTC, HIVEP2, CHD8, EFNA3, SYP, GTF3C1, TET2, CYP26A1, ATP6V0E2, ZZEF1, NSG2, KDM5C, SCAF8, ZSWIM8, PPEF2, PEG10, SPG11, ATP6V0A1, FZD1, NBAS, SCD5, DYNC1I1, ZBTB4,
PDE4DIP, PCDHAC1, LNX1, CLASP1, CDS2, LMTK3, TUB, BMF, ZDHHC11B, AKAP8L, RLIM, GSR, ENHO, LRRC4B, RORA, RALYL, MED13, SLC7A14, GDF11, POU2AF3, FAM53B, CALM3, FBXW7, HECTD1, ZNF776,
NAP1L2, CTNNB1, REV3L, CDR1, CLPB, HAND2, DDX6, CCNL2P1, ZDBF2, KRTAP5-1, FAT4, AFF4, AREL1, ATP8A1, KDM5B, CNTN5, RELL2, SMARCC2, PDE3A, SYT11, ZNF274, ASH1L, AVL9, SEPTIN3, SNPH,
MYCBP2, PDZRN3, PFKM, CA11, SLAIN1, MAPK8IP1, UBR4, ADD1, ZBTB37, PPFIA2, PIP4K2B, TBC1D9, PPP1R37, RALGAPB, PPARGC1A, OR7K1P, PCDH15, OGDHL, DICER1, MFN2, SCRN1, CHD4, VAV3, BEGAIN, GBF1,
LRP3, ALKBH5, ASPNAT, RLF, TOM1L2, FAM168A, AKAP11, WRNIP1, RABEP1, KCNJ4, SF3B1, HAPSTR1, TAOK2, GAP43, CELF1, FBXL5, KMT2C, TSHZ2, LAMA4, RXFP3, ZFR, VPS13C, ADCY1, SYT1, ANKRD17,
RNF40, DST, PLCXD2, FBXL21P, PDE4D, EVI5L, OR11M1P, LRBA, TMEM229B, RC3H2, SPAG6, FAT1, RMND5A, TAOK1, SPTBN4, ZC3H6, CDK5R2, NR1D1, MAP2, MYO1B, MIA3, NUTM2D, RANBP2, POU2AF2, ZBTB7B

Transcription factor: ZFAT (zinc finger and AT-hook domain containing)
